Tetra-amelia syndrome
Homo sapiens, Enrichr library Rare Diseases AutoRIF ARCHS4 Predictions

Set type: genes associated with a disease
Resource: https://amp.pharm.mssm.edu/geneshot/

Genes (200):
A2M, ABCA1, ABCC2, ACSL3, ACSL4, ACSS3, ADGRA3, ADGRG6, ADGRL2, AFDN, AGT, AHSG, AJUBA, AK4, ALDH3A2, AMBP, APOA2, APOB, APOH, APOM, ARHGAP42, ARSL, ASGR1, ASGR2, AXIN2,
BAMBI, BMP4, BPIFB2, C4A, C5, CACHD1, CASK, CCDC183, CCNG1, CDH2, CER1, CFI, CNTNAP2, COL27A1, COL4A5, COL4A6, CSNK2A1, CYB5B, CYP11A1, CYP11B1, CYP17A1, CYP21A2, CYP51A1, DGKB, DHCR24,
DHCR7, DHRS2, DQX1, DSG2, DUSP9, ELP1, EML4, ENAH, ERBB3, ETV4, F2, F5, FABP1, FARP1, FDX1, FGFR4, FGL1, FRAS1, FREM1, FREM2, FZD7, GATA6, GGH, GH1, GPC3,
GPC6, GPT2, HACD3, HAS2, HLF, HMGA2, HNF4A, HS2ST1, HSD3B2, HSPD1, IDH1, IGF2, IGF2BP1, IGF2BP2, IGFBP1, ISM2, ITIH2, ITIH3, JAM2, L34079.2, LGR5, LIN28B, LRP6, MAGEB17, MATN3,
MDK, MFAP2, MID1, MMP15, MSMO1, MST1P2, MYH10, NAIF1, NINL, NKD1, NOTUM, NR5A1, OBSL1, ODAM, OTX1, OTX2, P3H2, P4HA1, PARD3, PDIA6, PEG3, PIK3C2A, PLEKHA5, PLEKHA8, POR,
PRDX2P3, PRKAA2, PRTG, PTAR1, PTPN13, PTPRG, PTPRK, QPRT, RAB17, RBBP4, RDX, RELN, RHOBTB3, ROCK2, RP11-206F17.2, RP11-613M10.9, RP11-667F9.1, RP11-9J18.1, RSPO2, RSPO3, SCARB1, SEC23A, SEMA4G, SEMA6A, SEPTIN10,
SERINC5, SERPINA11, SERPINA5, SERPINA7, SERPIND1, SERPINF2, SH3D19, SLC13A5, SLC16A1, SLC25A13, SLC39A14, SLIT2, SMAD5, SMARCA1, SMLR1, SMO, SP5, SQLE, SSC4D, STON2, SULT2A1, TCAF1, TCEAL9, TCF7L2, TDRP,
TF, TGFBR3, TMEM181, TMEM97, TMEM98, TPBG, TRIM24, TRIM67, TRIM71, TSPAN6, UBFD1, UGT2B10, UNC93B6, VIL1, WNT8B, WWC2, YAP1, YES1, ZIC2, ZIC3, ZIC5, ZNF521, ZNF607, ZNF678, ZNRF3
